amyloid precursor protein metabolic process
Danio rerio, Gene Ontology annotations

The chemical reactions and pathways involving amyloid precursor protein (APP), the precursor of amyloid-beta, a glycoprotein associated with Alzheimer's disease.

Identifier: GO:0042982
Synonyms: amyloid precursor protein metabolism; APP metabolic process; APP metabolism
Parent terms: is a protein metabolic process
Child terms with annotated genes: amyloid precursor protein catabolic process (4)
Aspect: biological process
Evidence codes: ISS sequence or structural similarity

Genes annotated directly (1):
- psenen (presenilin enhancer, gamma-secretase subunit): involved in, ISS

Further genes annotated to more specific terms (3):
- aph1b (aph-1B gamma-secretase subunit)
- psen1 (presenilin 1)
- psen2 (presenilin 2)
